Gene list: microfibril
Species: Homo sapiens
Database: Harmonizome dataset GO Cellular Component Annotations 2023
Description: Extracellular matrix components occurring independently or along with elastin. Thought to have force-bearing functions in tendon. In addition to fibrillins, microfibrils may contain other associated proteins. (Gene Ontology, GO_0001527)
Link: http://amigo.geneontology.org/amigo/term/GO:0001527
Set type: cellular component
Association: gene-cellular component associations from curated gene annotations
Measurement: association by literature curation

Genes (12):
MFAP1, LTBP1, FBN2, FBN1, MFAP4, LTBP4, ADAMTS10, THSD4, MFAP2, EFEMP2, MFAP5, ADAMTSL5
